Organism: Homo sapiens
Source: miEAA, MNDR precursor

microRNAs (552):
hsa-let-7a-1, hsa-let-7a-2, hsa-let-7a-3, hsa-let-7b, hsa-let-7c, hsa-let-7d, hsa-let-7e, hsa-let-7f-1, hsa-let-7f-2, hsa-let-7g, hsa-let-7i, hsa-mir-1-1, hsa-mir-1-2, hsa-mir-100, hsa-mir-101-1, hsa-mir-101-2, hsa-mir-103a-1, hsa-mir-103a-2, hsa-mir-103b-1, hsa-mir-103b-2, hsa-mir-105-1, hsa-mir-105-2, hsa-mir-106a, hsa-mir-106b, hsa-mir-107,
hsa-mir-10a, hsa-mir-10b, hsa-mir-1179, hsa-mir-1180, hsa-mir-1181, hsa-mir-1183, hsa-mir-1184-1, hsa-mir-1202, hsa-mir-1207, hsa-mir-122, hsa-mir-1224, hsa-mir-1227, hsa-mir-1228, hsa-mir-1229, hsa-mir-1231, hsa-mir-1233-1, hsa-mir-1233-2, hsa-mir-1234, hsa-mir-1236, hsa-mir-124-1, hsa-mir-124-2, hsa-mir-124-3, hsa-mir-1245a, hsa-mir-1245b, hsa-mir-1246,
hsa-mir-1247, hsa-mir-1249, hsa-mir-1256, hsa-mir-1258, hsa-mir-125a, hsa-mir-125b-1, hsa-mir-125b-2, hsa-mir-126, hsa-mir-1260a, hsa-mir-1266, hsa-mir-127, hsa-mir-1271, hsa-mir-1273c, hsa-mir-1275, hsa-mir-128-1, hsa-mir-128-2, hsa-mir-1285-1, hsa-mir-1285-2, hsa-mir-1286, hsa-mir-1287, hsa-mir-129-1, hsa-mir-129-2, hsa-mir-1290, hsa-mir-1293, hsa-mir-1296,
hsa-mir-1297, hsa-mir-1299, hsa-mir-1301, hsa-mir-1302-1, hsa-mir-1302-2, hsa-mir-1302-3, hsa-mir-1302-4, hsa-mir-1302-5, hsa-mir-1302-6, hsa-mir-1302-7, hsa-mir-1302-8, hsa-mir-1303, hsa-mir-1305, hsa-mir-130a, hsa-mir-130b, hsa-mir-132, hsa-mir-1322, hsa-mir-1323, hsa-mir-133a-1, hsa-mir-133a-2, hsa-mir-133b, hsa-mir-134, hsa-mir-135a-1, hsa-mir-135a-2, hsa-mir-135b,
hsa-mir-136, hsa-mir-137, hsa-mir-138-1, hsa-mir-138-2, hsa-mir-139, hsa-mir-140, hsa-mir-141, hsa-mir-142, hsa-mir-143, hsa-mir-144, hsa-mir-145, hsa-mir-1469, hsa-mir-146a, hsa-mir-146b, hsa-mir-1471, hsa-mir-147a, hsa-mir-147b, hsa-mir-148a, hsa-mir-148b, hsa-mir-149, hsa-mir-150, hsa-mir-151a, hsa-mir-151b, hsa-mir-152, hsa-mir-153-1,
hsa-mir-153-2, hsa-mir-154, hsa-mir-155, hsa-mir-15a, hsa-mir-15b, hsa-mir-16-1, hsa-mir-16-2, hsa-mir-17, hsa-mir-181a-1, hsa-mir-181a-2, hsa-mir-181b-1, hsa-mir-181b-2, hsa-mir-181c, hsa-mir-181d, hsa-mir-182, hsa-mir-1827, hsa-mir-183, hsa-mir-184, hsa-mir-185, hsa-mir-186, hsa-mir-187, hsa-mir-188, hsa-mir-18a, hsa-mir-18b, hsa-mir-1909,
hsa-mir-190a, hsa-mir-190b, hsa-mir-191, hsa-mir-1915, hsa-mir-192, hsa-mir-193a, hsa-mir-193b, hsa-mir-194-1, hsa-mir-194-2, hsa-mir-195, hsa-mir-196a-1, hsa-mir-196a-2, hsa-mir-196b, hsa-mir-197, hsa-mir-1972-1, hsa-mir-198, hsa-mir-199a-1, hsa-mir-199a-2, hsa-mir-199b, hsa-mir-19a, hsa-mir-19b-1, hsa-mir-19b-2, hsa-mir-200a, hsa-mir-200b, hsa-mir-200c,
hsa-mir-202, hsa-mir-203a, hsa-mir-204, hsa-mir-205, hsa-mir-206, hsa-mir-208a, hsa-mir-208b, hsa-mir-20a, hsa-mir-20b, hsa-mir-21, hsa-mir-210, hsa-mir-211, hsa-mir-2110, hsa-mir-212, hsa-mir-214, hsa-mir-215, hsa-mir-216a, hsa-mir-216b, hsa-mir-217, hsa-mir-218-1, hsa-mir-218-2, hsa-mir-22, hsa-mir-221, hsa-mir-222, hsa-mir-223,
hsa-mir-224, hsa-mir-2355, hsa-mir-23a, hsa-mir-23b, hsa-mir-24-1, hsa-mir-24-2, hsa-mir-25, hsa-mir-26a-1, hsa-mir-26a-2, hsa-mir-26b, hsa-mir-27a, hsa-mir-27b, hsa-mir-28, hsa-mir-2861, hsa-mir-296, hsa-mir-297, hsa-mir-298, hsa-mir-299, hsa-mir-29a, hsa-mir-29b-1, hsa-mir-29b-2, hsa-mir-29c, hsa-mir-300, hsa-mir-301a, hsa-mir-301b,
hsa-mir-302a, hsa-mir-302b, hsa-mir-302c, hsa-mir-302d, hsa-mir-302e, hsa-mir-302f, hsa-mir-30a, hsa-mir-30b, hsa-mir-30c-1, hsa-mir-30c-2, hsa-mir-30d, hsa-mir-30e, hsa-mir-31, hsa-mir-3130-1, hsa-mir-3130-2, hsa-mir-3148, hsa-mir-3151, hsa-mir-3163, hsa-mir-3179-1, hsa-mir-3179-2, hsa-mir-3179-3, hsa-mir-3186, hsa-mir-3196, hsa-mir-32, hsa-mir-320a,
hsa-mir-320b-1, hsa-mir-320b-2, hsa-mir-320c-1, hsa-mir-320c-2, hsa-mir-320d-1, hsa-mir-320d-2, hsa-mir-320e, hsa-mir-323a, hsa-mir-323b, hsa-mir-324, hsa-mir-325, hsa-mir-326, hsa-mir-328, hsa-mir-329-1, hsa-mir-329-2, hsa-mir-330, hsa-mir-331, hsa-mir-335, hsa-mir-337, hsa-mir-338, hsa-mir-339, hsa-mir-33a, hsa-mir-33b, hsa-mir-340, hsa-mir-342,
hsa-mir-345, hsa-mir-346, hsa-mir-34a, hsa-mir-34b, hsa-mir-34c, hsa-mir-361, hsa-mir-362, hsa-mir-363, hsa-mir-365a, hsa-mir-365b, hsa-mir-367, hsa-mir-369, hsa-mir-370, hsa-mir-371a, hsa-mir-372, hsa-mir-373, hsa-mir-374a, hsa-mir-374b, hsa-mir-375, hsa-mir-376a-1, hsa-mir-376a-2, hsa-mir-376b, hsa-mir-376c, hsa-mir-377, hsa-mir-378a,
hsa-mir-378b, hsa-mir-378c, hsa-mir-378d-1, hsa-mir-378d-2, hsa-mir-378e, hsa-mir-378f, hsa-mir-378g, hsa-mir-378h, hsa-mir-378i, hsa-mir-379, hsa-mir-381, hsa-mir-382, hsa-mir-383, hsa-mir-384, hsa-mir-3940, hsa-mir-409, hsa-mir-410, hsa-mir-411, hsa-mir-421, hsa-mir-422a, hsa-mir-423, hsa-mir-424, hsa-mir-425, hsa-mir-4257, hsa-mir-429,
hsa-mir-4306, hsa-mir-431, hsa-mir-432, hsa-mir-433, hsa-mir-448, hsa-mir-449a, hsa-mir-449b, hsa-mir-449c, hsa-mir-450a-1, hsa-mir-450a-2, hsa-mir-450b, hsa-mir-451a, hsa-mir-451b, hsa-mir-452, hsa-mir-454, hsa-mir-455, hsa-mir-483, hsa-mir-484, hsa-mir-485, hsa-mir-486-1, hsa-mir-487a, hsa-mir-487b, hsa-mir-488, hsa-mir-489, hsa-mir-490,
hsa-mir-491, hsa-mir-492, hsa-mir-493, hsa-mir-494, hsa-mir-495, hsa-mir-497, hsa-mir-498, hsa-mir-499a, hsa-mir-499b, hsa-mir-500a, hsa-mir-500b, hsa-mir-501, hsa-mir-502, hsa-mir-503, hsa-mir-504, hsa-mir-505, hsa-mir-506, hsa-mir-507, hsa-mir-508, hsa-mir-509-1, hsa-mir-509-2, hsa-mir-509-3, hsa-mir-510, hsa-mir-511, hsa-mir-512-1,
hsa-mir-512-2, hsa-mir-513a-1, hsa-mir-513a-2, hsa-mir-513b, hsa-mir-513c, hsa-mir-514a-1, hsa-mir-514a-2, hsa-mir-514a-3, hsa-mir-515-1, hsa-mir-515-2, hsa-mir-516a-1, hsa-mir-516a-2, hsa-mir-516b-1, hsa-mir-516b-2, hsa-mir-517a, hsa-mir-517c, hsa-mir-518a-1, hsa-mir-518a-2, hsa-mir-518b, hsa-mir-518c, hsa-mir-518e, hsa-mir-518f, hsa-mir-519a-1, hsa-mir-519a-2, hsa-mir-519b,
hsa-mir-519c, hsa-mir-519d, hsa-mir-519e, hsa-mir-520a, hsa-mir-520b, hsa-mir-520c, hsa-mir-520d, hsa-mir-520e, hsa-mir-520f, hsa-mir-520g, hsa-mir-520h, hsa-mir-521-1, hsa-mir-521-2, hsa-mir-522, hsa-mir-523, hsa-mir-524, hsa-mir-525, hsa-mir-526a-1, hsa-mir-526a-2, hsa-mir-526b, hsa-mir-527, hsa-mir-532, hsa-mir-539, hsa-mir-542, hsa-mir-544a,
hsa-mir-544b, hsa-mir-545, hsa-mir-548a-1, hsa-mir-548a-2, hsa-mir-548a-3, hsa-mir-548b, hsa-mir-548c, hsa-mir-548d-1, hsa-mir-548d-2, hsa-mir-550a-1, hsa-mir-550a-2, hsa-mir-550a-3, hsa-mir-550b-1, hsa-mir-550b-2, hsa-mir-551a, hsa-mir-552, hsa-mir-557, hsa-mir-561, hsa-mir-564, hsa-mir-567, hsa-mir-569, hsa-mir-570, hsa-mir-571, hsa-mir-572, hsa-mir-574,
hsa-mir-575, hsa-mir-577, hsa-mir-582, hsa-mir-583, hsa-mir-584, hsa-mir-589, hsa-mir-590, hsa-mir-591, hsa-mir-592, hsa-mir-593, hsa-mir-595, hsa-mir-596, hsa-mir-598, hsa-mir-599, hsa-mir-600, hsa-mir-601, hsa-mir-602, hsa-mir-603, hsa-mir-605, hsa-mir-608, hsa-mir-610, hsa-mir-611, hsa-mir-612, hsa-mir-614, hsa-mir-615,
hsa-mir-616, hsa-mir-617, hsa-mir-619, hsa-mir-621, hsa-mir-622, hsa-mir-624, hsa-mir-625, hsa-mir-627, hsa-mir-628, hsa-mir-629, hsa-mir-630, hsa-mir-632, hsa-mir-633, hsa-mir-635, hsa-mir-636, hsa-mir-637, hsa-mir-638, hsa-mir-640, hsa-mir-641, hsa-mir-642a, hsa-mir-642b, hsa-mir-646, hsa-mir-647, hsa-mir-648, hsa-mir-650,
hsa-mir-652, hsa-mir-654, hsa-mir-655, hsa-mir-657, hsa-mir-658, hsa-mir-659, hsa-mir-660, hsa-mir-661, hsa-mir-662, hsa-mir-663a, hsa-mir-663b, hsa-mir-664a, hsa-mir-668, hsa-mir-671, hsa-mir-675, hsa-mir-7-1, hsa-mir-7-2, hsa-mir-7-3, hsa-mir-708, hsa-mir-711, hsa-mir-718, hsa-mir-744, hsa-mir-758, hsa-mir-760, hsa-mir-765,
hsa-mir-766, hsa-mir-767, hsa-mir-769, hsa-mir-873, hsa-mir-874, hsa-mir-885, hsa-mir-9-1, hsa-mir-9-2, hsa-mir-9-3, hsa-mir-922, hsa-mir-92a-1, hsa-mir-92a-2, hsa-mir-92b, hsa-mir-93, hsa-mir-933, hsa-mir-935, hsa-mir-938, hsa-mir-941-1, hsa-mir-941-3, hsa-mir-941-4, hsa-mir-942, hsa-mir-944, hsa-mir-95, hsa-mir-96, hsa-mir-98,
hsa-mir-99a, hsa-mir-99b

microRNA set: Eclampsia
